Warburg micro syndrome 4
Mus musculus, Alliance of Genome Resources disease annotations

A Warburg micro syndrome that has material basis in autosomal recessive inheritance of homozygous or compound heterozygous mutation in the TBC1D20 gene on chromosome 20p13.

Identifier: DOID:0110719
Synonyms: micro syndrome 4; WARBM4
Parent terms: is a Warburg micro syndrome
Evidence codes: IEA electronic annotation; TAS traceable author statement

Associated genes (1):
- Tbc1d20 (TBC1 domain family, member 20): implicated, TAS (Tbc1d20<em1Djsi>) PMID:25476608; TAS (Tbc1d20<bs>) PMID:24239381 | implicated via orthology, IEA based on TBC1D20 (Hsa)
